Organism: Caenorhabditis elegans
Source: Gene Ontology annotations
Aspect: molecular function
Evidence codes: IBA biological aspect of ancestor; IEA electronic annotation; IMP mutant phenotype

Genes annotated directly (1):
- ptps-1: enables, IMP PMID:25808955; IEA; IBA

GO term: 6-pyruvoyltetrahydropterin synthase activity
Catalysis of the reaction: 7,8-dihydroneopterin 3'-triphosphate = 6-pyruvoyl-5,6,7,8-tetrahydropterin + H+ + triphosphate.
Identifier: GO:0003874
Parent terms: is a carbon-oxygen lyase activity, acting on phosphates
